ZBTB32 (zinc finger and BTB domain containing 32)
Homo sapiens, ChEA3 tissue library, breast

Content: genes co-expressed with the factor in samples of this tissue

Co-expressed genes (300):
RP11-1H8.1, ATG12P2, GPR132, RP11-629B11.4, MT1G, RP11-98H4.4, MT1H, NDUFB4P10, NCBP2AS2, AC078974.2, GPM6B, RALGAPB, RP11-62J1.3, RPL21P132, RP11-278C7.2, YWHABP2, KLRC4, GTF2B, CITED2, ADGRG5, RP11-700P18.1, KLRC4-KLRK1, MED26, RP11-62E14.2, RPL34P31,
AC097713.5, CTC-512J14.5, RPS26P43, SUMO4, RP11-252I14.2, ZNF671, MTATP6P24, ARL6IP1P1, RPL23AP68, RP13-488H8.1, MTND1P5, RP11-536L3.4, MTND6P13, CTD-2583A14.9, NEFHP1, RP1-261D10.1, SNRPGP5, RPL30P7, MYO16, TNFAIP3, PTGER4, CTB-47B8.1, RP11-549L6.2, RP11-109N23.5, PITPNC1,
CTB-158E9.2, DORIP1, AC007256.5, RP11-223J6.1, HSPA8P3, RP11-269G24.8, CD300LD, RP4-581F12.1, CDK19, VPS37A, SNTG2, HMGB1P14, ZFAND5, TRIM48, RP11-572M11.2, CTC-326K19.6, PCBP2P1, NLRP6, RP11-18B3.2, AC008850.3, KLRK1, COX20P2, RP11-390K5.1, B3GALNT2, ETF1P2,
RP1-164L12.1, ZNF197, GCSAM, CCL22, TRAV13-1, TRAJ49, RP11-4K3__A.3, RP11-475I24.1, EBI3, CCT5P1, CTD-2525I3.8, SIK3, KRT18P67, RP11-512N21.1, H2AZP6, CD80, RP11-739N20.3, GPR25, PBX4, DUXB, AC018634.9, AC241585.1, PSMA2P2, KMT5AP1, TRAJ30,
TRAJ44, TRAJ50, RAB44, IGKV1OR2-108, RP11-134F2.7, RAB11FIP2, CLLU1-AS1, RP11-1110J8.1, RP11-1174L13.2, RP11-166O4.4, TRAJ54, KDM5A, MTND2P39, RP11-567B20.2, RP11-307E17.11, PRKCH, NEK1, TPM3P7, CPA2, MGAT4C, ZNF630, RPL21P23, DOCK10, CASS4, FANCB,
CTB-113I20.1, RPL12P48, CDK10, CCL1, AC096649.1, DPRXP1, RP11-492I2.1, LPAL2, CDC34, PPP4R3A, AC073052.1, RPL23AP1, RPL30P13, AC125238.2, IGHV1-69-2, IGKJ2, P2RY10, FCRL4, KLRC3, ZNF299P, HMGB3P5, DDX47, RP11-334A14.2, MYLIP, GPR15,
BMERB1, RPL29P12, MCOLN2, CCR7, AC017035.2, RP11-16E23.4, RP4-595K12.1, HNRNPA1P38, NENFP2, KCNA3, IL2RB, XCL1, RP11-57K17.1, OR11M1P, ATF4P1, ATF4P2, MORF4L1P1, THEMIS, KBTBD12, MORF4L2, FCER2, RP11-81H14.4, CFAP210, LEKR1, AC005262.4,
MTND5P21, RP11-213G2.1, RP4-581O6.1, TRAJ58, RP11-417N10.5, RP11-1057N3.2, RP11-702M1.2, BNIP3P16, RGPD8, TMED10P1, AC105402.2, SMG1P4, RP3-415N12.1, RPS20P10, TRAF1, CRY2, RP4-539M6.19, IL1R2, EIF2AK3, SRP54-AS1, SLC7A6OS, CD48, NONOP2, HCG22, SDR42E1P5,
RP11-10L12.1, SNX18P3, FBRS, TGM5, TRAJ45, RPS19P3, FBXW4, RP11-56B16.1, TMEM131L, ZNF639, ATF4P4, TRAJ27, TUBB8P2, MEF2A, ZNF408, DPPA5P4, SACK1F, DTHD1, TAGAP, RP11-475E11.2, PACRGL, AUH, RP11-17P16.2, RP11-244K5.7, SUSD6,
SYTL3, EIF4BP6, AC245100.1, SNRPCP19, RP11-201O14.1, IL22, SDCBPP1, PRPS1P2, RP4-575N6.2, TRBV27, DYNLT4, CTD-2083E4.5, MS4A1, LTA, TLR9, LPAR2, OR5H7P, ZNF616, IKZF1, GRM7, OR5H6, RP11-466F5.6, RP11-242C24.3, SNRNP25, OSTCP8,
RP11-730G20.2, NOTO, TRAJ57, ERICH3, OR5H8, RPS20P1, CD300A, PDHX, PHKG1P1, RGS13, HSD17B1P1, AP000866.1, RPS4XP19, AC005307.3, GMIP, SNX20, PPP1R2, ATP5F1AP7, IL13, ZNF563, YY1AP1, IPCEF1, OR5K3, COX6CP15, FNBP1,
E2F3P1, CDKN2AIP, GPR171, RP11-665C16.1, RP11-517P14.7, MPRIPP1, CD96, RASGEF1B, NUDT4, OXNAD1, CLECL1, CLEC17A, RBM28, CHMP4BP1, HIGD1AP13, IL2, CNTF, TRAJ60, CLEC2D, ALX3, AC013410.1, RP11-389O22.4, TIAM2, RAC1P2, NPM1P26
